Organism: Homo sapiens
Source: PanelApp Australia gene panels (green: diagnostic grade; amber: borderline; red: low evidence)

Genes on the panel (6):
- PRKAR1A (protein kinase cAMP-dependent type I regulatory subunit alpha): green, (monoallelic; Pigmented nodular adrenocortical disease, primary, 1, MONDO:0012509; Carney complex type 1, MONDO:0008057)
- PDE11A (phosphodiesterase 11A): green, (monoallelic; Pigmented nodular adrenocortical disease, primary, 2, MONDO:0012505)
- KDM1A (lysine demethylase 1A): green, (monoallelic; ACTH-independent macronodular adrenal hyperplasia 3, MONDO:0700299)
- PDE8B (phosphodiesterase 8B): green, (monoallelic; Pigmented nodular adrenocortical disease, primary, 3, MONDO:0013616)
- PRKACA (protein kinase cAMP-activated catalytic subunit alpha): green, (monoallelic; Pigmented nodular adrenocortical disease, primary, 4, MONDO:0014359)
- ARMC5 (armadillo repeat containing 5): green, (monoallelic; ACTH-independent macronodular adrenal hyperplasia 2, MONDO:0014416)

Panel: Primary nodular adrenocortical disease
This panel contains genes associated with primary pigmented nodular adrenocortical disease. This panel has been compared against the Genomics England PanelApp and aligned with any assessments by ClinGen.
Parent terms: is a Endocrine disorders; Cancer Predisposition
